Organism: Homo sapiens
Source: Harmonizome dataset GO Biological Process Annotations 2025
Set type: biological process
Association: gene-biological process associations from curated gene annotations
Measurement: association by literature curation

Genes (72):
PEX14 RELA IL6 ERCC6L2 ECT2 MINDY4 FYN CAMKK2 UCP1 PRKCD ANKZF1 SIRT1 ABL1 PARK7 MT3 PPIF PDGFRA MAPK13 RPS3 FXN TRPM2 CYP1B1 MAPK8 PEX13 TET1
ATM MAPT LRRK2 ZNF580 GPR37 PJVK PEX2 TRPA1 PEX10 PRDX3 MPV17 RHOB MAP3K5 PTPRK SRC GPR37L1 RIPK3 PRPF38B MMP3 EDN1 PEX5 FABP1 PLEKHA1 RIPK1 MAPK7
SLC8A1 PDK2 OSER1 CRYGD AMBP SIRPA SETX FOS FER TPM1 NFE2L2 ROMO1 PEX12 MAPK9 PRDX5 HDAC6 PXDN TNFAIP3 OGG1 AGAP3 PPEF2 PRKD2

Gene set: cellular response to reactive oxygen species
Any process that results in a change in state or activity of a cell (in terms of movement, secretion, enzyme production, gene expression, etc.) as a result of a reactive oxygen species stimulus. Reactive oxygen species include singlet oxygen, superoxide, and oxygen free radicals. (Gene Ontology, GO_0034614)
Link: http://amigo.geneontology.org/amigo/term/GO:0034614
